intestinal disease
Mus musculus, Alliance of Genome Resources disease annotations

A gastrointestinal system disease that is located in the intestine.

Identifier: DOID:5295
Synonyms: intestinal diseases
Parent terms: is a gastrointestinal system disease
Child terms with annotated genes: inflammatory bowel disease (271); intestinal schistosomiasis (7); sitosterolemia (2); enterokinase deficiency (1); intestinal atresia (12); short bowel syndrome (4); protein-losing enteropathy (2); rectal disease (662); mesenteric vascular occlusion (2); cecal disease (2); Peutz-Jeghers syndrome (1); duodenum disease (76); colonic disease (747); Cronkhite-Canada syndrome (29); diverticulitis (3); intestinal obstruction (156); Whipple disease (1); Ileal Diseases (8); Intestinal Neoplasms (577); Enterocolitis (28); Parasitic Intestinal Diseases (1); Malabsorption Syndromes (70); Enteritis (10); bowel dysfunction (6)
Further genes annotated only to more specific terms: 1115
Evidence codes: IEA electronic annotation

Associated genes (30):
- Apc (APC, WNT signaling pathway regulator): implicated via orthology, IEA based on Apc (Rno)
- Arg1 (arginase, liver): marker via orthology, IEA based on Arg1 (Rno)
- Bax (BCL2-associated X protein): marker via orthology, IEA based on Bax (Rno)
- Bcl2 (B cell leukemia/lymphoma 2): implicated via orthology, IEA based on Bcl2 (Rno)
- Bdnf (brain derived neurotrophic factor): implicated via orthology, IEA based on Bdnf (Rno)
- Bmpr1a (bone morphogenetic protein receptor, type 1A): implicated via orthology, IEA based on BMPR1A (Hsa)
- Casp3 (caspase 3): marker via orthology, IEA based on Casp3 (Rno)
- Casp9 (caspase 9): marker via orthology, IEA based on Casp9 (Rno)
- Ctla4 (cytotoxic T-lymphocyte-associated protein 4): implicated via orthology, IEA based on CTLA4 (Hsa)
- Cxcl1 (C-X-C motif chemokine ligand 1): marker via orthology, IEA based on Cxcl1 (Rno)
- Gch1 (GTP cyclohydrolase 1): marker via orthology, IEA based on Gch1 (Rno)
- Icam1 (intercellular adhesion molecule 1): marker via orthology, IEA based on Icam1 (Rno)
- Il17f (interleukin 17F): marker via orthology, IEA based on Il17f (Rno)
- Il1a (interleukin 1 alpha): marker via orthology, IEA based on Il1a (Rno)
- Il1b (interleukin 1 beta): marker via orthology, IEA based on Il1b (Rno)
- Il5 (interleukin 5): marker via orthology, IEA based on IL5 (Hsa)
- Itgb2 (integrin beta 2): implicated via orthology, IEA based on ITGB2 (Hsa)
- Itgb2l (integrin beta 2-like): implicated via orthology, IEA based on ITGB2 (Hsa)
- Klkb1 (kallikrein B, plasma 1): marker via orthology, IEA based on Klkb1 (Rno)
- Med24 (mediator complex subunit 24): implicated via orthology, IEA based on med24 (Dre)
- Mpo (myeloperoxidase): marker via orthology, IEA based on Mpo (Rno)
- Muc2 (mucin 2): implicated via orthology, IEA based on Muc2 (Rno)
- Nlrc4 (NLR family, CARD domain containing 4): implicated via orthology, IEA based on NLRC4 (Hsa)
- Nod2 (nucleotide-binding oligomerization domain containing 2): implicated via orthology, IEA based on NOD2 (Hsa)
- Nos3 (nitric oxide synthase 3, endothelial cell): implicated via orthology, IEA based on Nos3 (Rno)
- Ntrk2 (neurotrophic tyrosine kinase, receptor, type 2): implicated via orthology, IEA based on Ntrk2 (Rno)
- Ptger3 (prostaglandin E receptor 3 (subtype EP3)): implicated via orthology, IEA based on Ptger3 (Rno)
- Ptger4 (prostaglandin E receptor 4 (subtype EP4)): implicated via orthology, IEA based on Ptger4 (Rno)
- Slc10a2 (solute carrier family 10, member 2): implicated via orthology, IEA based on SLC10A2 (Hsa)
- Sod2 (superoxide dismutase 2, mitochondrial): implicated via orthology, IEA based on Sod2 (Rno)
